# gliosis

Organism: Homo sapiens
Source: Harmonizome dataset HPO Gene-Disease Associations
Set type: phenotype
Association: gene-phenotype associations by mapping disease genes to disease phenotypes
Measurement: association by data aggregation

The presence of gliosis in the central nervous system. (Human Phenotype Ontology, HP_0002171)

Genes (56):
AP4M1, ARX, ATXN3, AVP, BCS1L, BRAT1, C9orf72, COX10, COX15, CSF1R, ERCC6, ETFA, ETFB, ETFDH, FARS2, FOXRED1, GRN, HSD17B4, HTT, KCNT1, L2HGDH, LMNB1, LRPPRC, LRRK2, MAPT,
MOCS1, MOCS2, NDUFA10, NDUFA12, NDUFA2, NDUFA9, NDUFAF2, NDUFAF6, NDUFS3, NDUFS4, NDUFS7, NDUFS8, PAX2, PDHA1, PLA2G6, POLG, PRKN, PRNP, PSEN1, RANBP2, SCO2, SDHA, SERPINI1, SURF1, TBP,
TFG, TREM2, TSEN54, TYROBP, VRK1, ZNF335

Link: http://compbio.charite.de/hpoweb/showterm?id=HP:0002171
